PD120777
Homo sapiens, Probes & Drugs

Targets (6):
- RORC (RAR related orphan receptor C): biochemical pActivity 4.9
- LMNA (lamin A/C): biochemical pActivity 4.85
- GAA (alpha glucosidase): biochemical pActivity 4.25
- HTT (huntingtin): biochemical pActivity 4.75
- MAPT (microtubule associated protein tau): biochemical pActivity 5.0
- ALDH1A1 (aldehyde dehydrogenase 1 family member A1): biochemical pActivity 4.4
